GO term: regulation of developmental growth
Species: Macaca mulatta
Database: Gene Ontology annotations
Description: Any process that modulates the frequency, rate or extent of developmental growth.
Identifier: GO:0048638
Parent terms: is a regulation of growth; is a regulation of developmental process
Regulates: regulates developmental growth
Child terms with annotated genes: regulation of synaptic assembly at neuromuscular junction (4); regulation of axon extension (27); regulation of multicellular organism growth (14); regulation of skeletal muscle tissue regeneration (9); regulation of organ growth (27); regulation of skeletal muscle tissue growth (4); positive regulation of developmental growth (72); negative regulation of developmental growth (25); regulation of collateral sprouting (6); regulation of branch elongation involved in ureteric bud branching (2); regulation of chondrocyte hypertrophy (1); regulation of dendrite extension (19); regulation of trophectodermal cell proliferation (1); regulation of epithelium regeneration (1); regulation of cardiac muscle tissue regeneration (2); regulation of antral ovarian follicle growth (1)
Aspect: biological process
Evidence codes: IEA electronic annotation

Genes annotated directly (1):
- NIPBL (NIPBL cohesin loading factor): involved in, IEA

Further genes annotated to more specific terms (117):
BMPR1A SEMA3A DLL1 GHRHR WWC1 SH3PXD2B CD36 IGF1 SYT3 CDKN1B DUSP10 GDF15 SPAAR ABL1 SMO BMPR2 DUSP6 VEGFA CAPN3 PPIB PPARD CDKN1A ITSN2 GHR LATS1
MYCBP2 NOTCH1 MAP3K13 GOLGA4 SEMA7A MT3 RTN4 JUP CPNE6 PLCB1 PDZD11 OSTN IGF2 SMURF1 CPNE5 PRKN ULK2 GLI1 TGFBR1 YAP1 DIP2B RIMS2 SIX1 SOX15 ZFYVE27
VIL1 PROX1 ULK1 PTPRS NOG TRPV2 RIMS1 LATS2 WWC2 CPNE9 SYT4 PLXNA3 ABHD17A RBP4 ZFPM2 STAT5B POU4F2 DSCAM SYT17 ACACB SEMA4D SIX4 INSR SYT1 WWC3
AGR2 TLR9 MYOZ1 GHSR RASAL1 EPHA7 BMP10 FTO BDNF MBD5 CDH2 SLC6A4 NEDD4L ZP3 MSTN TBX20 ISLR LEP LIN7A RBPJ STAT5A UNC13A LIN7B MEGF8 VIM
SMAD7 TBX5 MAP2 MUL1 ACTN3 SOD1 PLS1 PLXNA4 ISLR2 PLAA RTN4R SYT2 SEMA3G MAPK1 EDN1 TBX2 ERBB4
